# pseudohypoparathyroidism

Organism: Drosophila melanogaster
Source: Alliance of Genome Resources disease annotations
Evidence codes: IEA electronic annotation

A metal metabolism disorder that is characterized by end-organ resistance to parathyroid hormone and/or a constellation of symptoms collectively termed Albright’s hereditary osteodystrophy, which include shortening and widening of long bones located in the hand or located in the foot along with short stature, obesity, and rounded face.

Associated genes (1):
- Galphas (G protein alpha subunit s): implicated via orthology, IEA based on GNAS (Hsa), Gnas (Mmu)

Further genes annotated to more specific terms (1):
- Syx16 (Syntaxin 16)

Identifier: DOID:4184
Synonyms: PHP
Parent terms: is a calcium metabolism disease; is a metal metabolism disorder; is a Metabolic Bone Diseases
Child terms with annotated genes: pseudohypoparathyroidism type 1C (1); pseudohypoparathyroidism type 1A (1); pseudohypoparathyroidism type 1B (2); pseudopseudohypoparathyroidism (1)
